Organism: Homo sapiens
Source: Rat Genome Database disease ontology annotations
Evidence codes: IAGP association of genotype and phenotype

Genes annotated directly (1):
- CNTN2 (contactin 2): IAGP from ClinVar; IAGP from OMIM; IAGP from ClinVar PMID:11178983; 3 more

Disease: familial adult myoclonic epilepsy 5
A familial adult myoclonic epilepsy characterized by onset of seizures in adolescence, followed by the development of cortical myoclonic tremor that has material basis in homozygous or compound heterozygous mutation in the CNTN2 gene on chromosome 1q32.1.
Identifier: DOID:0111691
Synonyms: early-onset epilepsy 5 with or without developmental delay; FAME5; familial cortical myoclonic tremor and epilepsy 5; familial cortical myoclonic tremor with epilepsy 5; FCMTE5
Parent terms: is a autosomal recessive disease; is a familial adult myoclonic epilepsy
